Organism: Drosophila melanogaster
Source: FlyEnrichr library GO Cellular Component 2018
Set type: genes annotated to a Gene Ontology cellular component

Genes (24):
- Ada1-1 (transcriptional Adaptor 1-1)
- Ada1-2 (transcriptional Adaptor 1-2)
- Ada2b (transcriptional Adaptor 2b)
- Ada3 (transcriptional Adaptor 3)
- Atxn7 (Ataxin 7)
- e(y)2 (enhancer of yellow 2)
- e(y)2b (enhancer of yellow 2b)
- Gcn5 (Gcn5 acetyltransferase)
- mia (meiosis I arrest)
- Nipped-A (Nipped-A)
- not (non-stop)
- Saf6 (SAGA factor-like TAF6)
- Sf3b3 (Splicing factor 3b subunit 3)
- Sf3b5 (Splicing factor 3b subunit 5)
- Sgf11 (SAGA associated factor 11kDa)
- Sgf29 (SAGA-associated factor 29kDa)
- Spt20 (Spt20)
- Spt3 (Spt3)
- Spt7 (Spt7)
- Taf10b (TBP-associated factor 10b)
- Taf12 (TBP-associated factor 12)
- Taf6 (TBP-associated factor 6)
- Taf9 (TBP-associated factor 9)
- wda (will decrease acetylation)

Gene set: SAGA complex (GO:0000124)
